alox15b
Homo sapiens, Harmonizome dataset GeneRIF Biological Term Annotations

arachidonate 15-lipoxygenase, type B. This gene encodes a member of the lipoxygenase family of structurally related nonheme iron dioxygenases involved in the production of fatty acid hydroperoxides. The encoded protein converts arachidonic acid exclusively to 15S-hydroperoxyeicosatetraenoic acid, while metabolizing linoleic acid less effectively. This gene is located in a cluster of related genes and a pseudogene that spans approximately 100 kilobases on the short arm of chromosome 17. Alternatively spliced transcript variants encoding different isoforms have been described. [provided by RefSeq, Jul 2008] (NCBI Entrez Gene Database, 247)

Set type: biological term
Association: gene-biological term associations from literature-supported statements describing functions of genes
Measurement: association by literature curation

Genes (2):
- ALOX12 (arachidonate 12-lipoxygenase, 12S type)
- ALOX15B (arachidonate 15-lipoxygenase type B)
